Relations of Homo sapiens FIZ1 in curated interaction databases, through Pathway Commons

FIZ1 interacts with BRPF3 (BioGRID) [PMID 31753913]; CHCHD10 (IntAct/BioGRID) [PMID 28514442, 33961781]; CIAO1 (IntAct/BioGRID) [PMID 24981860]; CSNK1D (BioGRID) [PMID 24981860]; FAM76B (BioGRID) [PMID 24981860]; FLT3 (HPRD) [PMID 10409713]; GTPBP4 (BioGRID) [PMID 24981860]; H4C1 (BioGRID) [PMID 30804502]; H4C11 (BioGRID) [PMID 30804502]; H4C12 (BioGRID) [PMID 30804502]; H4C13 (BioGRID) [PMID 30804502]; H4C14 (BioGRID) [PMID 30804502]; H4C15 (BioGRID) [PMID 30804502]; H4C16 (BioGRID) [PMID 30804502]; H4C2 (BioGRID) [PMID 30804502]; H4C3 (BioGRID) [PMID 30804502]; H4C4 (BioGRID) [PMID 30804502]; H4C5 (BioGRID) [PMID 30804502]; H4C6 (BioGRID) [PMID 30804502]; H4C8 (BioGRID) [PMID 30804502]; H4C9 (BioGRID) [PMID 30804502]; NOTCH2 (BioGRID) [PMID 33961781]; NRL (BioGRID/HPRD) [PMID 12566383]; OGT (BioGRID) [PMID 32994395]; PRM2 (BioGRID) [PMID 33961781].
FIZ1 interacts with SNIP1 (BioGRID) [PMID 24981860]; SP100 (IntAct/BioGRID) [PMID 24981860]; TNFRSF13B (IntAct/BioGRID) [PMID 28514442, 33961781]; VWCE (IntAct/BioGRID) [PMID 28514442, 33961781].